Organism: Homo sapiens
Source: Gene Ontology annotations
Aspect: molecular function
Evidence codes: IDA direct assay; IEA electronic annotation; TAS traceable author statement

Genes annotated directly (1):
- RPE65 (retinoid isomerohydrolase RPE65): enables, IDA PMID:25112876; TAS; IEA

GO term: all-trans-retinyl-palmitate hydrolase, 11-cis retinol forming activity
Catalysis of the reaction: H2O + all-trans-retinyl palmitate = 11-cis-retinol + H+ + palmitate.
Identifier: GO:0052884
Parent terms: is a retinyl-palmitate esterase activity
